mitotic telomere maintenance via semi-conservative replication
Bos taurus, Gene Ontology annotations

Any telomere maintenance via semi-conservative replication that is involved in mitotic cell cycle.

Identifier: GO:1902990
Parent terms: is a telomere maintenance via semi-conservative replication; is a mitotic cell cycle process
Aspect: biological process
Evidence codes: IEA electronic annotation

Genes annotated directly (3):
- DNA2 (DNA replication helicase/nuclease 2): involved in, IEA
- PCNA (proliferating cell nuclear antigen): involved in, IEA
- RTEL1 (regulator of telomere elongation helicase 1): involved in, IEA
